Regulator: RBFOX2 (RNA binding fox-1 homolog 2)
Species: Homo sapiens
Database: RegNetwork

Targets (11):
- ATN1 (atrophin 1)
- ATXN1 (ataxin 1)
- DAZAP2 (DAZ associated protein 2)
- DMRTB1 (DMRT like family B with proline rich C-terminal 1)
- ESR1 (estrogen receptor 1)
- ESR2 (estrogen receptor 2)
- QKI (QKI, KH domain containing RNA binding)
- RBFOX1 (RNA binding fox-1 homolog 1)
- RBPMS (RNA binding protein, mRNA processing factor)
- RERE (arginine-glutamic acid dipeptide repeats)
- RHOXF2 (Rhox homeobox family member 2)
